oocyte microtubule cytoskeleton organization (GO:0016325)
Drosophila melanogaster, FlyEnrichr library GO Biological Process GeneRIF

Set type: genes linked to the term through PubMed papers that mention both

Genes (19):
chb, shot, Hsp60C, IKKepsilon, exu, par-1, tau, 45882, sktl, msps, slmb, capu, par-6, Klp10A, aPKC, jvl, asl, Klp61F, spn-F
